Compounds and their targets, Probes & Drugs
Organism: Homo sapiens

PD135697: ERBB2 (covalent; biochemical pActivity 7.36); EGFR (covalent; biochemical pActivity 7.51)
PD134786: ERBB2 (covalent; biochemical pActivity 7.3; cellular pActivity 7.3); EGFR (covalent; biochemical pActivity 8.2; cellular pActivity 8.2); PDGFRB (covalent)
PD136006: ERBB2 (covalent; biochemical pActivity 7.41); EGFR (covalent; biochemical pActivity 7.62)
PD135048: ERBB2 (covalent; biochemical pActivity 7.42); EGFR (covalent; biochemical pActivity 7.92)
HKI-357: ERBB2 (covalent; biochemical pActivity 7.48; cellular pActivity 7.26); EGFR (covalent; biochemical pActivity 7.47; cellular pActivity 7.26)
PD135730: ERBB2 (covalent; biochemical pActivity 7.54); EGFR (covalent; biochemical pActivity 7.8)
PD080811: ERBB2 (covalent; biochemical pActivity 7.55); EGFR (covalent; biochemical pActivity 6.55)
PD135741: ERBB2 (covalent; biochemical pActivity 7.55); EGFR (covalent; biochemical pActivity 7.52)
PD135738: ERBB2 (covalent; biochemical pActivity 7.57); EGFR (covalent; biochemical pActivity 7.7)
PD137133: ERBB2 (covalent; biochemical pActivity 7.57; cellular pActivity 7.57); ERBB4 (covalent; biochemical pActivity 8.22; cellular pActivity 8.22); EGFR (covalent; biochemical pActivity 7.59; cellular pActivity 7.99)
PD135736: ERBB2 (covalent; biochemical pActivity 7.62); EGFR (covalent; biochemical pActivity 7.29)
PD135035: ERBB2 (covalent; biochemical pActivity 7.66; cellular pActivity 8.16); EGFR (covalent; biochemical pActivity 8.86; cellular pActivity 8.33)
PD136021: ERBB2 (covalent; biochemical pActivity 7.7); EGFR (covalent; biochemical pActivity 8.0)
PD136020: ERBB2 (covalent; biochemical pActivity 7.74); EGFR (covalent; biochemical pActivity 7.82)
PD137270: ERBB2 (covalent; biochemical pActivity 7.77; cellular pActivity 7.77); EGFR (covalent; biochemical pActivity 6.39; cellular pActivity 7.2); ERBB4 (covalent; biochemical pActivity 8.4; cellular pActivity 8.4)
PD134736: ERBB2 (covalent; biochemical pActivity 7.8); EGFR (covalent; biochemical pActivity 8.7)
PD135740: ERBB2 (covalent; biochemical pActivity 7.82); EGFR (covalent; biochemical pActivity 7.0)
PD135037: ERBB2 (covalent; biochemical pActivity 7.92; cellular pActivity 7.92); EGFR (covalent; biochemical pActivity 8.36; cellular pActivity 6.92)
PD137268: ERBB2 (covalent; biochemical pActivity 7.96; cellular pActivity 7.96); EGFR (covalent; biochemical pActivity 6.52; cellular pActivity 7.26); ERBB4 (covalent; biochemical pActivity 8.4; cellular pActivity 8.4)
PD136043: ERBB2 (covalent; biochemical pActivity 8.1); EGFR (covalent; biochemical pActivity 8.15)
PD135029: ERBB2 (covalent; biochemical pActivity 8.14; cellular pActivity 8.14); EGFR (covalent; biochemical pActivity 8.86; cellular pActivity 8.57)
PD136750: ERBB2 (covalent; biochemical pActivity 8.19); EGFR (covalent; biochemical pActivity 6.98)
PD135032: ERBB2 (covalent; biochemical pActivity 8.19; cellular pActivity 8.19); EGFR (covalent; biochemical pActivity 8.36; cellular pActivity 8.28)
PD136743: ERBB2 (covalent; biochemical pActivity 8.21); EGFR (covalent; biochemical pActivity 7.17)
PD136746: ERBB2 (covalent; biochemical pActivity 8.22); EGFR (covalent; biochemical pActivity 7.41)
PD136754: ERBB2 (covalent; biochemical pActivity 8.4); EGFR (covalent; biochemical pActivity 7.18)
PD136755: ERBB2 (covalent; biochemical pActivity 8.41); EGFR (covalent; biochemical pActivity 7.23)
PD136753: ERBB2 (covalent; biochemical pActivity 8.48); EGFR (covalent; biochemical pActivity 7.19)
PD136752: ERBB2 (covalent; biochemical pActivity 8.51); EGFR (covalent; biochemical pActivity 7.22)
PD136745: ERBB2 (covalent; biochemical pActivity 8.77); EGFR (covalent; biochemical pActivity 7.44)
PD136742: ERBB2 (covalent; biochemical pActivity 8.96); EGFR (covalent; biochemical pActivity 7.19)
PD136747: ERBB2 (covalent; biochemical pActivity 9.3); EGFR (covalent; biochemical pActivity 7.12)
sevabertinib: ERBB2 (inhibitor); EGFR (inhibitor)
ORIC-114: ERBB2 (inhibitor); EGFR (inhibitor)
IAM1363: ERBB2 (inhibitor; biochemical pActivity 6.7)
EGFR/ErbB2 Inhibitor: ERBB2 (inhibitor; biochemical pActivity 7.1); KSR2 (biochemical pActivity 5.82); EGFR (inhibitor; biochemical pActivity 7.7)
Selatinib: ERBB2 (inhibitor; biochemical pActivity 8.07); EGFR (inhibitor; biochemical pActivity 7.89)
tuxobertinib: ERBB2 (negative allosteric modulator, inhibitor; biochemical pActivity 8.15; drug target); EGFR (inhibitor; biochemical pActivity 6.41)
SJF1528: ERBB3 (biochemical pActivity 4.54); EGFR (degrader; biochemical pActivity 5.82; cellular pActivity 6.77); ERBB2 (degrader)
PD142723: ERBB3 (biochemical pActivity 5.18); EGFR (biochemical pActivity 6.55; cellular pActivity 6.67)
